Organism: Sus scrofa
Source: Gene Ontology annotations
Aspect: biological process
Evidence codes: IBA biological aspect of ancestor; IEA electronic annotation; ISS sequence or structural similarity

Genes annotated directly (6):
- VCP (valosin containing protein): involved in, IEA; ISS
- ZFAND1 (zinc finger AN1-type containing 1): involved in, IBA; IEA
- TRIM21 (tripartite motif containing 21): involved in, IEA
- DYRK3 (dual specificity tyrosine phosphorylation regulated kinase 3): involved in, IBA; IEA
- FAF2 (Fas associated factor family member 2): involved in, IEA
- KIF5B (kinesin family member 5B): involved in, IEA

GO term: cytoplasmic stress granule disassembly
The disaggregation of a cytoplasmic stress granule into its constituent protein and RNA parts.
Identifier: GO:0035617
Parent terms: is a protein-RNA complex disassembly; is a organelle disassembly
